# PMC4546915 F1

Organism: Homo sapiens
Source: Enrichr library PFOCR Pathways 2023
Set type: genes read from a pathway figure of a published paper
Resource: https://pfocr.wikipathways.org/

Genes (19):
- BAD (BCL2 associated agonist of cell death)
- CDC42 (cell division cycle 42)
- GRB2 (growth factor receptor bound protein 2)
- IRS1 (insulin receptor substrate 1)
- MDM2 (MDM2 proto-oncogene)
- MLST8 (MTOR associated protein MLST8)
- MTOR (mechanistic target of rapamycin kinase)
- PDPK1 (3-phosphoinositide dependent protein kinase 1)
- PFKFB3 (6-phosphofructo-2-kinase/fructose-2,6-biphosphatase 3)
- PTEN (phosphatase and tensin homolog)
- RALA (RAS like proto-oncogene A)
- RALB (RAS like proto-oncogene B)
- RALGDS (ral guanine nucleotide dissociation stimulator)
- RICTOR (RPTOR independent companion of MTOR complex 2)
- TBC1D4 (TBC1 domain family member 4)
- TBK1 (TANK binding kinase 1)
- TSC1 (TSC complex subunit 1)
- TSC2 (TSC complex subunit 2)
- XIAP (X-linked inhibitor of apoptosis)

Study: PMC4546915
